Organism: Mus musculus
Source: Gene Ontology annotations
Aspect: biological process
Evidence codes: IMP mutant phenotype

Genes annotated directly (3):
- Notch1 (notch 1): involved in, IMP PMID:14701881
- Rbpj (recombination signal binding protein for immunoglobulin kappa J region): involved in, IMP PMID:14701881
- Rac1 (Rac family small GTPase 1): involved in, IMP PMID:25514037

GO term: regulation of cell adhesion involved in heart morphogenesis
Any process that modulates the extent of cell adhesion contributing to the shaping of the heart.
Identifier: GO:0061344
Parent terms: is a regulation of cell adhesion
Regulates: regulates cell adhesion involved in heart morphogenesis
